# axonal growth cone (GO:0044295)

Organism: Mus musculus
Source: miEAA, GO Annotations indirect mature

microRNAs (109):
mmu-let-7b-5p, mmu-miR-105, mmu-miR-1192, mmu-miR-124-3p, mmu-miR-125b-5p, mmu-miR-129-5p, mmu-miR-132-3p, mmu-miR-134-5p, mmu-miR-136-5p, mmu-miR-141-3p, mmu-miR-143-5p, mmu-miR-149-5p, mmu-miR-150-5p, mmu-miR-15a-5p, mmu-miR-17-5p, mmu-miR-181a-5p, mmu-miR-1839-3p, mmu-miR-1902, mmu-miR-1903, mmu-miR-190a-5p, mmu-miR-192-5p, mmu-miR-1969, mmu-miR-1971, mmu-miR-1981-5p, mmu-miR-19a-3p,
mmu-miR-19b-3p, mmu-miR-200a-3p, mmu-miR-215-5p, mmu-miR-21a-5p, mmu-miR-22-5p, mmu-miR-223-3p, mmu-miR-24-3p, mmu-miR-26a-5p, mmu-miR-27a-3p, mmu-miR-27b-3p, mmu-miR-2861, mmu-miR-291a-3p, mmu-miR-294-3p, mmu-miR-295-3p, mmu-miR-297a-5p, mmu-miR-297b-5p, mmu-miR-297c-5p, mmu-miR-301b-3p, mmu-miR-302a-3p, mmu-miR-302b-3p, mmu-miR-302d-3p, mmu-miR-3097-5p, mmu-miR-30e-5p, mmu-miR-3110-5p, mmu-miR-324-3p,
mmu-miR-324-5p, mmu-miR-326-3p, mmu-miR-328-3p, mmu-miR-329-3p, mmu-miR-338-5p, mmu-miR-340-5p, mmu-miR-342-3p, mmu-miR-344d-3p, mmu-miR-344e-3p, mmu-miR-3473b, mmu-miR-34b-5p, mmu-miR-362-3p, mmu-miR-362-5p, mmu-miR-377-3p, mmu-miR-381-3p, mmu-miR-410-3p, mmu-miR-425-5p, mmu-miR-466d-5p, mmu-miR-466f-3p, mmu-miR-466h-5p, mmu-miR-466i-3p, mmu-miR-466i-5p, mmu-miR-466j, mmu-miR-466k, mmu-miR-466l-3p,
mmu-miR-466l-5p, mmu-miR-466m-3p, mmu-miR-466m-5p, mmu-miR-466n-5p, mmu-miR-466o-3p, mmu-miR-466q, mmu-miR-467f, mmu-miR-471-3p, mmu-miR-488-3p, mmu-miR-495-3p, mmu-miR-5101, mmu-miR-5104, mmu-miR-5125, mmu-miR-5127, mmu-miR-539-3p, mmu-miR-544-5p, mmu-miR-590-5p, mmu-miR-592-5p, mmu-miR-6365, mmu-miR-653-5p, mmu-miR-669c-3p, mmu-miR-669f-3p, mmu-miR-669m-5p, mmu-miR-669n, mmu-miR-672-5p,
mmu-miR-673-5p, mmu-miR-694, mmu-miR-7073-3p, mmu-miR-758-3p, mmu-miR-762, mmu-miR-7b-5p, mmu-miR-872-5p, mmu-miR-879-5p, mmu-miR-9-5p
